Relations of Homo sapiens CDX1 in curated interaction databases, through Pathway Commons

CDX1 interacts with ANKHD1 (IntAct/BioGRID) [PMID 28514442, 33961781]; ANKRD17 (IntAct/BioGRID) [PMID 28514442, 33961781]; ASH1L (IntAct/BioGRID) [PMID 28514442, 33961781]; BLK (BioGRID) [PMID 33961781]; BMS1 (IntAct/BioGRID) [PMID 28514442]; BTF3 (BioGRID) [PMID 33644029]; BUD13 (IntAct/BioGRID) [PMID 28514442]; CABIN1 (IntAct/BioGRID) [PMID 28514442, 33961781]; CASC3 (IntAct/BioGRID) [PMID 28514442, 33961781]; CCDC86 (BioGRID) [PMID 33961781]; CDK12 (IntAct/BioGRID) [PMID 28514442, 33961781]; CEBPA (IntAct/BioGRID/HPRD) [PMID 19059241]; CLK2 (IntAct/BioGRID) [PMID 28514442, 33961781]; CUL3 (BioGRID) [PMID 33961781]; DDX10 (IntAct/BioGRID) [PMID 28514442]; DDX42 (IntAct/BioGRID) [PMID 30021884]; DHX29 (IntAct/BioGRID) [PMID 28514442, 33961781]; DHX30 (IntAct/BioGRID) [PMID 28514442, 33961781]; DHX8 (IntAct/BioGRID) [PMID 28514442]; ELAVL2 (IntAct/BioGRID) [PMID 28514442, 33961781]; FAM120A (IntAct/BioGRID) [PMID 28514442, 33961781]; FMR1 (BioGRID) [PMID 33961781]; GGACT (BioGRID) [PMID 33961781]; GLYR1 (IntAct/BioGRID) [PMID 28514442]; GNL2 (IntAct/BioGRID) [PMID 28514442, 33961781].
CDX1 interacts with GTPBP4 (IntAct/BioGRID) [PMID 28514442]; H3-7 (IntAct/BioGRID) [PMID 28514442, 33961781]; HIRA (IntAct/BioGRID) [PMID 28514442, 33961781]; IPO7 (BioGRID) [PMID 33961781]; KBTBD6 (IntAct/BioGRID) [PMID 28514442, 33961781]; KBTBD7 (IntAct/BioGRID) [PMID 28514442, 33961781]; LARP1B (IntAct/BioGRID) [PMID 28514442, 33961781]; LEF1 (BioGRID/HPRD) [PMID 15143193]; LGR4 (BioGRID) [PMID 24639526]; MRPS9 (IntAct/BioGRID) [PMID 28514442, 33961781]; MTERF3 (IntAct/BioGRID) [PMID 28514442, 33961781]; MYBBP1A (IntAct/BioGRID) [PMID 28514442]; NGRN (IntAct/BioGRID) [PMID 28514442, 33961781]; NVL (BioGRID) [PMID 33961781]; PARP2 (IntAct/BioGRID) [PMID 28514442, 33961781]; PTCD1 (IntAct/BioGRID) [PMID 28514442, 33961781]; PUM2 (IntAct/BioGRID) [PMID 28514442, 33961781]; RBBP6 (IntAct/BioGRID) [PMID 28514442, 33961781]; RBM19 (IntAct/BioGRID) [PMID 28514442, 33961781]; RBM23 (IntAct/BioGRID) [PMID 28514442, 33961781]; RBM28 (BioGRID) [PMID 33961781]; RPL26L1 (IntAct/BioGRID) [PMID 28514442, 33961781]; RPL36AL (IntAct/BioGRID) [PMID 28514442, 33961781]; RSBN1L (IntAct/BioGRID) [PMID 28514442]; SDAD1 (IntAct/BioGRID) [PMID 28514442].
CDX1 interacts with SOX2 (BioGRID) [PMID 15143193]; SREK1 (IntAct/BioGRID) [PMID 28514442, 33961781]; SRRM1 (IntAct/BioGRID) [PMID 28514442]; SRSF1 (IntAct/BioGRID) [PMID 28514442]; SRSF5 (IntAct/BioGRID) [PMID 28514442]; STAU2 (IntAct/BioGRID) [PMID 28514442]; STRBP (IntAct/BioGRID) [PMID 28514442]; TBP (IntAct) [PMID 17158164]; TRIM71 (IntAct/BioGRID) [PMID 28514442, 33961781]; TRUB2 (IntAct/BioGRID) [PMID 28514442, 33961781]; TUBA8 (IntAct/BioGRID) [PMID 28514442, 33961781]; TUT7 (IntAct/BioGRID) [PMID 28514442, 33961781]; TWNK (IntAct/BioGRID) [PMID 28514442, 33961781]; UBN2 (IntAct/BioGRID) [PMID 28514442, 33961781]; UPF1 (IntAct/BioGRID) [PMID 28514442, 33961781]; UTP3 (IntAct/BioGRID) [PMID 28514442]; YTHDC1 (IntAct/BioGRID) [PMID 28514442, 33961781]; ZCCHC17 (IntAct/BioGRID) [PMID 28514442]; ZCCHC3 (IntAct/BioGRID) [PMID 28514442, 33961781]; ZFR (IntAct/BioGRID) [PMID 28514442, 33961781]; ZMPSTE24 (IntAct/BioGRID) [PMID 30021884]; ZNF107 (IntAct/BioGRID) [PMID 28514442, 33961781]; ZNF121 (IntAct/BioGRID) [PMID 28514442, 33961781]; ZNF431 (IntAct/BioGRID) [PMID 28514442, 33961781]; ZNF724 (IntAct/BioGRID) [PMID 28514442, 33961781].